Gene set: bodys
Species: Homo sapiens
Database: Harmonizome dataset GeneRIF Biological Term Annotations
Set type: biological term
Association: gene-biological term associations from literature-supported statements describing functions of genes
Measurement: association by literature curation

Genes (11):
CLOCK, CASR, ABCB1, RELA, THPO, NFKB1, CYP3A4, NR1I2, APP, GNAT2, HLA-B
